Organism: Candida dubliniensis CD36
Source: Gene Ontology annotations
Aspect: cellular component
Evidence codes: IEA electronic annotation

Genes annotated directly: part of, IEA (6):
- CD36_52600
- CD36_53180 (Sm-like protein)
- CD36_72250 (U6 snRNA complex subunit)
- LSM6
- SMX4
- SNP3 (Sm-like protein)

GO term: U5 snRNP
A ribonucleoprotein complex that contains small nuclear RNA U5, a heptameric ring of Sm proteins, as well as several proteins that are unique to the U5 snRNP, most of which remain associated with the U5 snRNA both while the U5 snRNP is free or assembled into a series of spliceosomal complexes.
Identifier: GO:0005682
Synonyms: snRNP U5
Parent terms: is a spliceosomal snRNP complex
